ABplaaapp
Caenorhabditis elegans, WormBase anatomy annotations

embryonic cell

Identifier: WBbt:0006136
Parent terms: is a embryonic cell

Genes expressed here (7):
- nhr-2 (Nuclear hormone receptor family member nhr-2): uncertain, WBPaper00002779
- hcp-3 (Histone H3-like centromeric protein hcp-3): uncertain, WBPaper00005281
- ten-1 (EGF-like domain-containing protein;Teneurin-1;Tox-GHH domain-containing protein): WBPaper00025239
- pes-1 (Forkhead box protein pes-1): WBPaper00001926
- hlh-2 (Helix-loop-helix protein hlh-2): WBPaper00002826
- elt-6 (Transcription factor elt-6): WBPaper00040986; WBPaper00004833
- egl-18 (Putative transcription factor egl-18): WBPaper00004833

Genes expressed here: WBPaper00040986 (29):
die-1, C25D7.10, T22C8.3, attf-2, dhhc-10, ceh-21, sma-9, F16B12.6, hmg-1.2, gadr-1, saeg-2, nfyb-1, hlh-3, sup-37, glp-1, swsn-7, pbrm-1, sdz-28, R144.3, myrf-2, eor-1, eef-1A.1, dpl-1, fkh-4, nhr-25,
egl-27, lin-26, madf-10, ceh-41
